Disease: Gastroschisis
Species: Homo sapiens
Database: DisGeNET, all sources
UMLS: C0265706
Class: Disease or Syndrome

Score 0.1 to 0.3 (7):
- IGF1R (insulin like growth factor 1 receptor)
- KIT (KIT proto-oncogene, receptor tyrosine kinase)
- LRP1 (LDL receptor related protein 1)
- NOS2 (nitric oxide synthase 2)
- DHCR7 (7-dehydrocholesterol reductase)
- WNT3 (Wnt family member 3)
- SF3B4 (splicing factor 3b subunit 4)

Score below 0.1, mostly text-mined (24):
ADD1, AEBP1, NOS3, ADRB2, AFP, AMBP, BMP1, F2, F5, GCG, GNB3, GOT2, HP, HSPD1, ICAM1, MTHFR, NPPA, SULT1A3, SYP, TAPBP, TGFB3, PLA2G15, ACSS2, ACCS
